L-homocysteine catabolic process
Macaca mulatta, Gene Ontology annotations

The chemical reactions and pathways resulting in the breakdown of L-homocysteine, the amino acid alpha-amino-gamma-mercaptobutanoic acid.

Identifier: GO:0043418
Synonyms: homocysteine breakdown; homocysteine catabolism; homocysteine degradation
Parent terms: is a sulfur amino acid catabolic process; is a amino acid catabolic process; is a homocysteine metabolic process; is a non-proteinogenic amino acid catabolic process
Aspect: biological process
Evidence codes: IBA biological aspect of ancestor; IEA electronic annotation

Genes annotated directly (2):
- BLMH (bleomycin hydrolase): involved in, IBA
- MTRR (5-methyltetrahydrofolate-homocysteine methyltransferase reductase): involved in, IEA
